Organism: Rattus norvegicus
Source: Rat Genome Database disease ontology annotations
Evidence codes: ISO sequence orthology

Genes annotated directly (2):
- mt-Nd6 (NADH dehydrogenase 6, mitochondrial): ISO PMID:8016139
- Bicd2 (BICD cargo adaptor 2): ISO from OMIM; ISO from ClinVar PMID:11241493

Disease: spinal muscular atrophy with lower extremity predominant 2B
A spinal muscular atrophy with lower extremity predominance that is characterized by decreased fetal movements and are congenital contractures consistent with arthrogryposis multiplex congenita and that has material basis in heterozygous mutation in the BICD2 gene on chromosome 9q22.
Identifier: DOID:0070350
Synonyms: SMALED2B; spinal muscular atrophy, lower extremity-predominant, 2B, autosomal dominant; spinal muscular atrophy, lower extremity-predominant, 2B, prenatal onset, autosomal dominant; spinal muscular atrophy with lower extremity predominance 2B; spinal muscular atrophy with predominant lower extremity 2B
Parent terms: is a spinal muscular atrophy with lower extremity predominant
